Disease: beta-mannosidosis
Species: Homo sapiens
Database: Rat Genome Database disease ontology annotations
Description: A lysosomal storage disease that has material basis in deficiency of the beta-A-manosidase enzyme resulting in the disruption of N-linked glycoprotein oligosaccharide catabolism.
Identifier: DOID:3633
Synonyms: BETA-D-MANNOSIDOSIS; beta-mannosidase deficiencies; beta Mannosidase Deficiency; beta-Mannosidoses; Lysosomal beta A Mannosidosis; Lysosomal beta-Mannosidase Deficiencies
Parent terms: is a lysosomal storage disease; is a Mannosidase Deficiency Diseases
Evidence codes: EXP inferred from experiment; IAGP association of genotype and phenotype; ISS sequence or structural similarity

Genes annotated directly (2):
- ADGRV1 (adhesion G protein-coupled receptor V1): IAGP from ClinVar PMID:28492532
- MANBA (mannosidase beta): EXP from CTD; IAGP from ClinVar; IAGP from OMIM; 12 more
